Relations of Homo sapiens SLC22A8 in MSigDB transcription factor motif sets, through Pathway Commons

SLC22A8 has its expression controlled by AHR; CEBPA; FOXO4; HNF1A; LEF1; MEIS1; NFIL3; POU6F1; RFX1; TCF3; TCF4.